Organism: Danio rerio
Source: ZFIN single-gene phenotypes, by affected structure or process
Aspect: biological process

Genes whose perturbation gives this phenotype (1):
- zdhhc16a (zDHHC palmitoyltransferase 16a): (decreased process quality) AB + MO1-zdhhc16a ZDB-PUB-151216-3

Phenotype: ERK1 and ERK2 cascade
A MAPK cascade containing at least the ERK1 or ERK2 MAP kinases. It starts with the activation of a MAP3K, and the consecutive activation of a MPK2K and of ERK1 or ERK2. The cascade can also contain an additional tier: the upstream MAP4K. The kinases in each tier phosphorylate and activate the kinase in the downstream tier. The ERK1/ERK2 cascade is activated by mitogens, growth factors, G protein-coupled receptors, and results in cellular responses such as cell proliferation, cell differentiation and development.
Identifier: GO:0070371
Synonyms: ERK1 and ERK2 signaling pathway; ERK1 and ERK2 signalling pathway; ERK1/2 cascade; extracellular signal-regulated kinase 1/2 (ERK1/2) cascade; extracellular signal-regulated kinase 1/2 cascade
Parent terms: is a MAPK cascade
